Organism: Homo sapiens
Source: Harmonizome dataset CTD Gene-Chemical Interactions
Set type: chemical
Association: gene-chemical associations by manual literature curation
Measurement: association by literature curation

Genes (77):
- ABL1 (ABL proto-oncogene 1, non-receptor tyrosine kinase)
- AGT (angiotensinogen)
- AHR (aryl hydrocarbon receptor)
- AKR1C4 (aldo-keto reductase family 1 member C4)
- AQP1 (aquaporin 1 (Colton blood group))
- AQP5 (aquaporin 5)
- AREG (amphiregulin)
- ATP7A (ATPase copper transporting alpha)
- BAD (BCL2 associated agonist of cell death)
- BCL2 (BCL2 apoptosis regulator)
- BGLAP (bone gamma-carboxyglutamate protein)
- CBL (Cbl proto-oncogene)
- CCL2 (C-C motif chemokine ligand 2)
- CCL3 (C-C motif chemokine ligand 3)
- CCND1 (cyclin D1)
- CDKN1B (cyclin dependent kinase inhibitor 1B)
- CEBPB (CCAAT enhancer binding protein beta)
- CFTR (CF transmembrane conductance regulator)
- CGB3 (chorionic gonadotropin subunit beta 3)
- COMT (catechol-O-methyltransferase)
- CS (citrate synthase)
- CXCL1 (C-X-C motif chemokine ligand 1)
- CYCS (cytochrome c, somatic)
- CYP17A1 (cytochrome P450 family 17 subfamily A member 1)
- CYP19A1 (cytochrome P450 family 19 subfamily A member 1)
- CYP1A1 (cytochrome P450 family 1 subfamily A member 1)
- CYP1A2 (cytochrome P450 family 1 subfamily A member 2)
- CYP1B1 (cytochrome P450 family 1 subfamily B member 1)
- CYP2E1 (cytochrome P450 family 2 subfamily E member 1)
- EDN3 (endothelin 3)
- EGFR (epidermal growth factor receptor)
- ESR1 (estrogen receptor 1)
- ESR2 (estrogen receptor 2)
- F2 (coagulation factor II, thrombin)
- F7 (coagulation factor VII)
- FGF9 (fibroblast growth factor 9)
- FOS (Fos proto-oncogene, AP-1 transcription factor subunit)
- FSHB (follicle stimulating hormone subunit beta)
- GOT1 (glutamic-oxaloacetic transaminase 1)
- HCK (HCK proto-oncogene, Src family tyrosine kinase)
- HDAC4 (histone deacetylase 4)
- IGF1 (insulin like growth factor 1)
- IL1B (interleukin 1 beta)
- IL6 (interleukin 6)
- INS (insulin)
- JUN (Jun proto-oncogene, AP-1 transcription factor subunit)
- LHB (luteinizing hormone subunit beta)
- LPL (lipoprotein lipase)
- MAPK1 (mitogen-activated protein kinase 1)
- MAPK3 (mitogen-activated protein kinase 3)
- MKI67 (marker of proliferation Ki-67)
- MMP14 (matrix metallopeptidase 14)
- MYC (MYC proto-oncogene, bHLH transcription factor)
- NFE2L1 (NFE2 like bZIP transcription factor 1)
- NR3C1 (nuclear receptor subfamily 3 group C member 1)
- OPRM1 (opioid receptor mu 1)
- OXT (oxytocin/neurophysin I prepropeptide)
- PAEP (progestagen associated endometrial protein)
- PCNA (proliferating cell nuclear antigen)
- PGR (progesterone receptor)
- PRKCD (protein kinase C delta)
- PRL (prolactin)
- PTEN (phosphatase and tensin homolog)
- REN (renin)
- SCNN1A (sodium channel epithelial 1 subunit alpha)
- SCNN1B (sodium channel epithelial 1 subunit beta)
- SCNN1G (sodium channel epithelial 1 subunit gamma)
- SELP (selectin P)
- SERPINC1 (serpin family C member 1)
- SOD2 (superoxide dismutase 2)
- TBX3 (T-box transcription factor 3)
- TGFB1 (transforming growth factor beta 1)
- TH (tyrosine hydroxylase)
- TNF (tumor necrosis factor)
- UGT1A1 (UDP glucuronosyltransferase family 1 member A1)
- VCAM1 (vascular cell adhesion molecule 1)
- VEGFA (vascular endothelial growth factor A)

Gene list: Estrogens
Link: http://ctdbase.org/detail.go?type=chem&acc=D004967
